Decreased Erythroblast Number MP:0011179
Mus musculus, Enrichr library MGI Mammalian Phenotype Level 4 2024

Set type: genes associated with a phenotype
Resource: http://www.informatics.jax.org/

Genes (9):
- Fancd2 (Fanconi anemia, complementation group D2)
- Diaph3 (diaphanous related formin 3)
- Fbxo7 (F-box protein 7)
- Chrnb2 (cholinergic receptor nicotinic beta 2 subunit)
- Cbfb (core binding factor beta)
- CHRFAM7A
- Hemgn (hemogen)
- Brd1 (bromodomain containing 1)
- Picalm (phosphatidylinositol binding clathrin assembly protein)
